Gene set: mmu-miR-139-5p
Species: Mus musculus
Database: Enrichr library miRTarBase 2017
Set type: experimentally supported targets of a microRNA
Resource: http://mirtarbase.mbc.nctu.edu.tw/

Genes (143):
- Acvr1c (activin A receptor, type IC)
- Ajuba (ajuba LIM protein)
- Akap5 (A kinase anchor protein 5)
- Akap8 (A kinase anchor protein 8)
- Akirin2 (akirin 2)
- Akr1d1 (aldo-keto reductase family 1, member D1)
- Atp5mc3 (ATP synthase membrane subunit c locus 3)
- Atrn (attractin)
- Bach2 (BTB and CNC homology, basic leucine zipper transcription factor 2)
- Bbs1 (Bardet-Biedl syndrome 1)
- Bub1 (BUB1, mitotic checkpoint serine/threonine kinase)
- Bysl (bystin-like)
- C5ORF22
- C6ORF47
- Ccdc157 (coiled-coil domain containing 157)
- Cdk7 (cyclin dependent kinase 7)
- Cep68 (centrosomal protein 68)
- Cep97 (centrosomal protein 97)
- Chrna1 (cholinergic receptor nicotinic alpha 1 subunit)
- Clns1a (chloride channel, nucleotide-sensitive, 1A)
- Commd8 (COMM domain containing 8)
- Ctsa (cathepsin A)
- Cwc25 (CWC25 spliceosome-associated protein)
- Cyb5d2 (cytochrome b5 domain containing 2)
- Dars2 (aspartyl-tRNA synthetase 2 (mitochondrial))
- Ddhd2 (DDHD domain containing 2)
- Decr2 (2-4-dienoyl-Coenzyme A reductase 2, peroxisomal)
- Dennd6a (DENN domain containing 6A)
- Dhx37 (DEAH-box helicase 37)
- Dll3 (delta like canonical Notch ligand 3)
- Dlx3 (distal-less homeobox 3)
- Dnase2a (deoxyribonuclease II alpha)
- Dtwd2 (DTW domain containing 2)
- Dusp3 (dual specificity phosphatase 3 (vaccinia virus phosphatase VH1-related))
- Dynll1 (dynein light chain LC8-type 1)
- Rho (rhodopsin)
- Entpd5 (ectonucleoside triphosphate diphosphohydrolase 5)
- Exosc4 (exosome component 4)
- Fitm2 (fat storage-inducing transmembrane protein 2)
- Foxo1 (forkhead box O1)
- Fzd7 (frizzled class receptor 7)
- Gas2l3 (growth arrest-specific 2 like 3)
- Gask1b (golgi associated kinase 1B)
- Gcnt3 (glucosaminyl (N-acetyl) transferase 3, mucin type)
- Gdpgp1 (GDP-D-glucose phosphorylase 1)
- Gfpt1 (glutamine fructose-6-phosphate transaminase 1)
- Gng2 (guanine nucleotide binding protein (G protein), gamma 2)
- Gngt1 (guanine nucleotide binding protein (G protein), gamma transducing activity polypeptide 1)
- Gpr68 (G protein-coupled receptor 68)
- Gtpbp3 (GTP binding protein 3)
- H4c16 (H4 histone 16)
- Hnrnpab (heterogeneous nuclear ribonucleoprotein A/B)
- Iba57 (IBA57 iron-sulfur cluster assembly factor)
- Ift56 (intraflagellar transport 56)
- Inpp5e (inositol polyphosphate-5-phosphatase E)
- Irgm1 (immunity-related GTPase family M member 1)
- Irs1 (insulin receptor substrate 1)
- Isg20l2 (interferon stimulated exonuclease gene 20-like 2)
- Sco1 (SCO1 cytochrome c oxidase assembly protein)
- Knop1 (lysine rich nucleolar protein 1)
- Ldlrad2 (low density lipoprotein receptor class A domain containing 2)
- Lix1 (limb and CNS expressed 1)
- Lrrc58 (leucine rich repeat containing 58)
- Luc7l2 (LUC7-like 2 (S. cerevisiae))
- Man2a2 (mannosidase 2, alpha 2)
- Marchf5 (membrane associated ring-CH-type finger 5)
- Mbd4 (methyl-CpG binding domain protein 4)
- Mga (MAX gene associated)
- Mmp25 (matrix metallopeptidase 25)
- Mrpl15 (mitochondrial ribosomal protein L15)
- Mrpl40 (mitochondrial ribosomal protein L40)
- Msi2 (musashi RNA-binding protein 2)
- Mzt1 (mitotic spindle organizing protein 1)
- Nanog (Nanog homeobox)
- Nip7 (NIP7, nucleolar pre-rRNA processing protein)
- Nmrk2 (nicotinamide riboside kinase 2)
- Nop9 (NOP9 nucleolar protein)
- Notch1 (notch 1)
- Nup214 (nucleoporin 214)
- Ocln (occludin)
- Orai3 (ORAI calcium release-activated calcium modulator 3)
- Osbpl8 (oxysterol binding protein-like 8)
- Ostf1 (osteoclast stimulating factor 1)
- Pacc1 (proton activated chloride channel 1)
- Parp11 (poly (ADP-ribose) polymerase family, member 11)
- Pcdhb6 (protocadherin beta 6)
- Pfkl (phosphofructokinase, liver, B-type)
- Pigv (phosphatidylinositol glycan anchor biosynthesis, class V)
- Pphln1 (periphilin 1)
- Prdx1 (peroxiredoxin 1)
- Prpf4 (pre-mRNA processing factor 4)
- Ptp4a3 (protein tyrosine phosphatase 4a3)
- Pycr1 (pyrroline-5-carboxylate reductase 1)
- Rasal2 (RAS protein activator like 2)
- Rbak (RB-associated KRAB zinc finger)
- Rchy1 (ring finger and CHY zinc finger domain containing 1)
- Rnaseh2a (ribonuclease H2, large subunit)
- Rnd1 (Rho family GTPase 1)
- Rnf150 (ring finger protein 150)
- Rprd1a (regulation of nuclear pre-mRNA domain containing 1A)
- Rrp36 (ribosomal RNA processing 36)
- Sc5d (sterol-C5-desaturase)
- Sec22c (SEC22 homolog C, vesicle trafficking protein)
- Sec23ip (Sec23 interacting protein)
- Sema3e (sema domain, immunoglobulin domain (Ig), short basic domain, secreted, (semaphorin) 3E)
- Sfxn4 (sideroflexin 4)
- Sirpa (signal-regulatory protein alpha)
- Slc15a1 (solute carrier family 15 (oligopeptide transporter), member 1)
- Slc1a7 (solute carrier family 1 (glutamate transporter), member 7)
- Slc25a5 (solute carrier family 25 (mitochondrial carrier, adenine nucleotide translocator), member 5)
- Slc25a51 (solute carrier family 25, member 51)
- Slc35e1 (solute carrier family 35, member E1)
- Slc9d1 (solute carrier family 9 member D1)
- Smco1 (single-pass membrane protein with coiled-coil domains 1)
- Spib (Spi-B transcription factor (Spi-1/PU.1 related))
- Stx17 (syntaxin 17)
- Sumf2 (sulfatase modifying factor 2)
- Tars2 (threonyl-tRNA synthetase 2, mitochondrial (putative))
- Tex9 (testis expressed gene 9)
- Tfcp2 (transcription factor CP2)
- Thap2 (THAP domain containing, apoptosis associated protein 2)
- Tln2 (talin 2)
- Tmem278 (transmembrane protein 278)
- Tmem69 (transmembrane protein 69)
- Tmx4 (thioredoxin-related transmembrane protein 4)
- Trim36 (tripartite motif-containing 36)
- Trmt10a (tRNA methyltransferase 10A)
- Tspyl1 (testis-specific protein, Y-encoded-like 1)
- Ttc5 (tetratricopeptide repeat domain 5)
- Tulp3 (TUB like protein 3)
- Ubac1 (ubiquitin associated domain containing 1)
- Vsig10 (V-set and immunoglobulin domain containing 10)
- Xpo7 (exportin 7)
- Xrcc2 (X-ray repair complementing 2)
- Ybey (ybeY metallopeptidase)
- Zc3hav1l (zinc finger CCCH-type, antiviral 1-like)
- Zdhhc3 (zinc finger, DHHC domain containing 3)
- Zfp322a (zinc finger protein 322A)
- Zfp697 (zinc finger protein 697)
- Zfp830 (zinc finger protein 830)
- ZNF3
- ZNF546
- ZNF799
